Organism: Caenorhabditis elegans
Source: Gene Ontology annotations
Aspect: molecular function
Evidence codes: IDA direct assay; IEA electronic annotation

Genes annotated directly (1):
- vab-1: enables, IDA PMID:10619431; IEA

GO term: ephrin receptor activity
Combining with an ephrin receptor ligand to initiate a change in cell activity.
Identifier: GO:0005003
Synonyms: Eph receptor activity
Parent terms: is a transmembrane receptor protein tyrosine kinase activity
